Organism: Mus musculus
Source: Enrichr library MGI Mammalian Phenotype 2017
Set type: genes associated with a phenotype

Genes (14):
- Ncoa6 (nuclear receptor coactivator 6)
- Pros1 (protein S (alpha))
- Cebpa (CCAAT/enhancer binding protein alpha)
- Iqgap2 (IQ motif containing GTPase activating protein 2)
- Scp2 (sterol carrier protein 2, liver)
- Atf4 (activating transcription factor 4)
- Jarid2 (jumonji and AT-rich interaction domain containing 2)
- Akt1 (Akt serine/threonine kinase 1)
- Lrp1 (low density lipoprotein receptor-related protein 1)
- Birc6 (baculoviral IAP repeat-containing 6)
- Rb1cc1 (RB1-inducible coiled-coil 1)
- Ada (adenosine deaminase)
- Map2k4 (mitogen-activated protein kinase kinase 4)
- Mdk (midkine)

Gene set: MP:0000606 decreased hepatocyte number
